Set: NUMBL
Species: Homo sapiens
Database: Harmonizome dataset Pathway Commons Protein-Protein Interactions
Description: numb homolog (Drosophila)-like.  (NCBI Entrez Gene Database, 9253)
Link: http://www.ncbi.nlm.nih.gov/gene/9253
Set type: interacting protein
Association: protein-protein associations from low-throughput or high-throughput protein-protein interaction data
Measurement: association by data aggregation

Genes (22):
- EPS15 (epidermal growth factor receptor pathway substrate 15)
- GAA (alpha glucosidase)
- NOTCH1 (notch receptor 1)
- APP (amyloid beta precursor protein)
- ATXN1 (ataxin 1)
- GRIP1 (glutamate receptor interacting protein 1)
- TAB2 (TGF-beta activated kinase 1 (MAP3K7) binding protein 2)
- RBFOX1 (RNA binding fox-1 homolog 1)
- THPO (thrombopoietin)
- TRAF5 (TNF receptor associated factor 5)
- EGFR (epidermal growth factor receptor)
- PSMA3 (proteasome 20S subunit alpha 3)
- SIAH1 (siah E3 ubiquitin protein ligase 1)
- BHLHE40 (basic helix-loop-helix family member e40)
- MAGED1 (MAGE family member D1)
- TRAF6 (TNF receptor associated factor 6)
- ESRP2 (epithelial splicing regulatory protein 2)
- GPATCH8 (G-patch domain containing 8)
- RIPK1 (receptor interacting serine/threonine kinase 1)
- TMC5 (transmembrane channel like 5)
- YWHAG (tyrosine 3-monooxygenase/tryptophan 5-monooxygenase activation protein gamma)
- ACTN1 (actinin alpha 1)
